keratinocyte proliferation (GO:0043616)
Homo sapiens, miEAA, GO Annotations indirect mature

microRNAs (141):
- hsa-miR-1-3p
- hsa-miR-103a-2-5p
- hsa-miR-106a-5p
- hsa-miR-106b-5p
- hsa-miR-1202
- hsa-miR-1207-5p
- hsa-miR-1236-5p
- hsa-miR-124-3p
- hsa-miR-1252-3p
- hsa-miR-125a-5p
- hsa-miR-1266-3p
- hsa-miR-130a-3p
- hsa-miR-130b-3p
- hsa-miR-135a-3p
- hsa-miR-1468-3p
- hsa-miR-150-5p
- hsa-miR-155-5p
- hsa-miR-17-5p
- hsa-miR-181a-5p
- hsa-miR-186-3p
- hsa-miR-192-5p
- hsa-miR-19a-3p
- hsa-miR-19b-3p
- hsa-miR-200a-5p
- hsa-miR-200b-3p
- hsa-miR-200b-5p
- hsa-miR-200c-3p
- hsa-miR-20a-5p
- hsa-miR-20b-5p
- hsa-miR-2116-3p
- hsa-miR-215-5p
- hsa-miR-216a-5p
- hsa-miR-216b-5p
- hsa-miR-219a-1-3p
- hsa-miR-24-3p
- hsa-miR-298
- hsa-miR-29a-3p
- hsa-miR-29b-3p
- hsa-miR-29c-3p
- hsa-miR-301a-3p
- hsa-miR-301b-3p
- hsa-miR-302c-5p
- hsa-miR-302f
- hsa-miR-3074-5p
- hsa-miR-31-3p
- hsa-miR-3123
- hsa-miR-3143
- hsa-miR-3151-5p
- hsa-miR-323a-3p
- hsa-miR-330-3p
- hsa-miR-335-5p
- hsa-miR-3646
- hsa-miR-3663-3p
- hsa-miR-3666
- hsa-miR-367-5p
- hsa-miR-374b-3p
- hsa-miR-374b-5p
- hsa-miR-3923
- hsa-miR-3972
- hsa-miR-3977
- hsa-miR-4261
- hsa-miR-4275
- hsa-miR-429
- hsa-miR-4295
- hsa-miR-4307
- hsa-miR-4422
- hsa-miR-4433b-3p
- hsa-miR-4437
- hsa-miR-4447
- hsa-miR-4464
- hsa-miR-4471
- hsa-miR-4472
- hsa-miR-4477a
- hsa-miR-4524a-5p
- hsa-miR-4524b-5p
- hsa-miR-4528
- hsa-miR-454-3p
- hsa-miR-4642
- hsa-miR-4659a-3p
- hsa-miR-4659b-3p
- hsa-miR-4674
- hsa-miR-4713-5p
- hsa-miR-4715-5p
- hsa-miR-4735-5p
- hsa-miR-4763-3p
- hsa-miR-4776-3p
- hsa-miR-4786-5p
- hsa-miR-4797-5p
- hsa-miR-486-3p
- hsa-miR-491-5p
- hsa-miR-494-3p
- hsa-miR-5002-3p
- hsa-miR-5006-5p
- hsa-miR-515-5p
- hsa-miR-5186
- hsa-miR-519a-3p
- hsa-miR-519b-3p
- hsa-miR-519c-3p
- hsa-miR-519d-3p
- hsa-miR-519d-5p
- hsa-miR-519e-5p
- hsa-miR-526b-3p
- hsa-miR-532-3p
- hsa-miR-548aj-5p
- hsa-miR-548aw
- hsa-miR-548az-5p
- hsa-miR-548f-5p
- hsa-miR-548g-5p
- hsa-miR-548t-5p
- hsa-miR-548x-5p
- hsa-miR-5584-5p
- hsa-miR-5695
- hsa-miR-571
- hsa-miR-576-5p
- hsa-miR-624-5p
- hsa-miR-629-3p
- hsa-miR-6501-3p
- hsa-miR-6504-3p
- hsa-miR-6516-3p
- hsa-miR-656-3p
- hsa-miR-6715b-3p
- hsa-miR-6721-5p
- hsa-miR-6742-5p
- hsa-miR-6750-5p
- hsa-miR-6761-5p
- hsa-miR-6796-5p
- hsa-miR-6822-5p
- hsa-miR-6835-3p
- hsa-miR-6844
- hsa-miR-6867-3p
- hsa-miR-6875-3p
- hsa-miR-6885-3p
- hsa-miR-7152-5p
- hsa-miR-759
- hsa-miR-769-5p
- hsa-miR-8059
- hsa-miR-8065
- hsa-miR-9-5p
- hsa-miR-93-5p
- hsa-miR-935
- hsa-miR-9500
